Organism: Homo sapiens
Source: Harmonizome dataset GO Molecular Function Annotations 2015
Set type: molecular function

Genes (21):
- AMBP (alpha-1-microglobulin/bikunin precursor)
- CD300LG (CD300 molecule like family member g)
- FCAR (Fc alpha receptor)
- FCER1A (Fc epsilon receptor Ia)
- FCER1G (Fc epsilon receptor Ig)
- FCER2 (Fc epsilon receptor II)
- FCGR1A (Fc gamma receptor Ia)
- FCGR1BP (Fc gamma receptor Ib, pseudogene)
- FCGR2A (Fc gamma receptor IIa)
- FCGR2B (Fc gamma receptor IIb)
- FCGR2C (Fc gamma receptor IIc (gene/pseudogene))
- FCGR3A (Fc gamma receptor IIIa)
- FCGR3B (Fc gamma receptor IIIb)
- FCGRT (Fc gamma receptor and transporter)
- HRG (histidine rich glycoprotein)
- JCHAIN (joining chain of multimeric IgA and IgM)
- LGALS3 (galectin 3)
- MS4A2 (membrane spanning 4-domains A2)
- PIP (prolactin induced protein)
- UMOD (uromodulin)
- VWF (von Willebrand factor)

Gene set: immunoglobulin binding
Interacting selectively and non-covalently with an immunoglobulin. (Gene Ontology, GO_0019865)
Link: http://amigo.geneontology.org/amigo/term/GO:0019865
